Progenitor cell, Subventricular zone
Mus musculus, CellMarker 2.0

Cell Ontology: CL:0011026
Papers: VCAM1 Labels a Subpopulation of Neural Stem Cells in the Adult Hippocampus and Contributes to Spatial Memory. Stem cell reports 2020 (PMID 32521248)
Tissue: Subventricular zone
Condition: normal

Marker genes (1):
- Prom1 (prominin 1): reported as CD133; experiment (PMID 32521248)
